Organism: Homo sapiens
Source: SMPDB, Enrichment Map gene sets

Genes (1):
KDR

Pathway: Vatalanib Action Pathway
Identifier: SMP0000421
